transport along microtubule
Schizosaccharomyces pombe, Gene Ontology annotations

The movement of organelles or other particles from one location in the cell to another along microtubules, driven by motor activity.

Identifier: GO:0010970
Synonyms: establishment of localization by movement along microtubule; movement along microtubule
Parent terms: is a microtubule-based movement; is a cytoskeleton-dependent intracellular transport; is a microtubule-based transport
Child terms with annotated genes: organelle transport along microtubule (19); protein transport along microtubule (16)
Aspect: biological process
Evidence codes: IBA biological aspect of ancestor; IEA electronic annotation

Genes annotated directly (2):
- dic1 (meiotic dynein intermediate chain Dic1): involved in, IBA
- klp6 (kinesin-8 family plus-end directed microtubule motor Klp6): involved in, IEA

Further genes annotated to more specific terms (33):
klp2, dhc1, ask1, mcp6, dad3, alp7, tea2, dad5, myp2, jnm1, klp5, pkl1, ssm4, mug5, dad4, ase1, myo1, dlc1, dlc2, btn1, duo1, dli1, spc34, dad2, mto1,
spc19, arp1, mal3, dam1, arp10, num1, alp14, dad1
